Organism: Homo sapiens
Source: Harmonizome dataset GO Biological Process Annotations 2023
Set type: biological process
Association: gene-biological process associations from curated gene annotations
Measurement: association by literature curation

Genes (9):
AKT1, PPP1R3A, PPP1R3G, PPP1R3F, PPP1R3E, PPP1R3B, PPP1R3C, PPP1R3D, INPP5K

Gene list: regulation of glucan biosynthetic process
Any process that modulates the rate, frequency, or extent of glucan biosynthesis. Glucan biosynthetic processes are the chemical reactions and pathways resulting in the formation of glucans, polysaccharides consisting only of glucose residues. (Gene Ontology, GO_0010962)
Link: http://amigo.geneontology.org/amigo/term/GO_0010962
